Organism: Danio rerio
Source: Alliance of Genome Resources disease annotations
Evidence codes: IEA electronic annotation

Associated genes (12):
- tnfsf10 (TNF superfamily member 10): implicated via orthology, IEA based on TNFSF10 (Hsa)
- rb1 (retinoblastoma 1): implicated via orthology, IEA based on RB1 (Hsa)
- tert (telomerase reverse transcriptase): implicated via orthology, IEA based on TERT (Hsa)
- chrm3a (cholinergic receptor, muscarinic 3a): marker via orthology, IEA based on CHRM3 (Hsa)
- tnfb (tumor necrosis factor b (TNF superfamily, member 2)): marker via orthology, IEA based on TNF (Hsa)
- si:ch211-226m16.2 (si:ch211-226m16.2): marker via orthology, IEA based on CHI3L1 (Hsa)
- chrm3b (cholinergic receptor, muscarinic 3b): marker via orthology, IEA based on CHRM3 (Hsa)
- wif1 (wnt inhibitory factor 1): marker via orthology, IEA based on WIF1 (Hsa)
- nqo1 (NAD(P)H dehydrogenase, quinone 1): implicated via orthology, IEA based on NQO1 (Hsa)
- il6 (interleukin 6 (interferon, beta 2)): marker via orthology, IEA based on IL6 (Hsa)
- tnfa (tumor necrosis factor a (TNF superfamily, member 2)): marker via orthology, IEA based on TNF (Hsa)
- tnfsf10l (TNF superfamily member 10, like): implicated via orthology, IEA based on TNFSF10 (Hsa)

Further genes annotated to more specific terms (71):
- chrna5 (cholinergic receptor, nicotinic, alpha 5)
- dnmt3bb.3 (DNA methyltransferase beta, tandem duplicate b.3)
- kdm6a (lysine demethylase 6A)
- hsp70.3 (heat shock cognate 70-kd protein, tandem duplicate 3)
- pik3r1 (phosphoinositide-3-kinase, regulatory subunit 1 (alpha))
- bcl2a (BCL2 apoptosis regulator a)
- rad52 (RAD52 homolog, DNA repair protein)
- fat1a (FAT atypical cadherin 1a)
- chrnb5a (cholinergic receptor, nicotinic, beta 5a)
- dnmt3bb.1 (DNA methyltransferase 3 beta, tandem duplicate b.1)
- eef2l2 (eukaryotic translation elongation factor 2, like 2)
- acvr1ba (activin A receptor type 1Ba)
- rarab (retinoic acid receptor, alpha b)
- csf1rb (colony stimulating factor 1 receptor, b)
- pbrm1l (polybromo 1, like)
- krt92 (keratin 92)
- trpa1a (transient receptor potential cation channel, subfamily A, member 1a)
- trpa1b (transient receptor potential cation channel, subfamily A, member 1b)
- hspa1b (heat shock protein family A (Hsp70) member 1B)
- hbba2 (hemoglobin, beta adult 2)
- itgb1a (integrin subunit beta 1a)
- acvr1bb (activin A receptor type 1Bb)
- rictorb (RPTOR independent companion of MTOR, complex 2b)
- dnmt3bb.2 (DNA methyltransferase 3 beta, tandem duplicate b.2)
- ptk2ab (protein tyrosine kinase 2ab)
- lamc2 (laminin subunit gamma 2)
- lama3 (laminin subunit alpha 3)
- apoa1b (apolipoprotein A1b)
- kmt2d (lysine methyltransferase 2D)
- krt97 (keratin 97)
- tp73 (tumor protein p73)
- grp (gastrin-releasing peptide)
- raraa (retinoic acid receptor, alpha a)
- mtor (mechanistic target of rapamycin kinase)
- chrnb4 (cholinergic receptor nicotinic beta 4 subunit)
- krt17 (keratin 17)
- e2f1 (E2F transcription factor 1)
- chrna3 (cholinergic receptor, nicotinic, alpha 3)
- krt96 (keratin 96)
- cyt1 (type I cytokeratin, enveloping layer)
- atm (ATM serine/threonine kinase)
- kdm6al (lysine (K)-specific demethylase 6A, like)
- cdkn1ba (cyclin dependent kinase inhibitor 1Ba)
- hsp70.1 (heat shock cognate 70-kd protein, tandem duplicate 1)
- cyp24a1 (cytochrome P450 family 24 subfamily A member 1)
- eef2b (eukaryotic translation elongation factor 2b)
- ccnd1 (cyclin D1)
- cyt1l (type I cytokeratin, enveloping layer, like)
- chrna9a (cholinergic receptor, nicotinic, alpha 9a)
- cdkn1bb (cyclin dependent kinase inhibitor 1Bb)
- apoa1a (apolipoprotein A1a)
- dnmt3ba (DNA methyltransferase 3 beta, duplicate a)
- eef2a.2 (eukaryotic translation elongation factor 2a, tandem duplicate 2)
- hsp70l (heat shock cognate 70-kd protein, like)
- lamb3 (laminin subunit beta 3)
- ptk2aa (protein tyrosine kinase 2aa)
- krt91 (keratin 91)
- atrx (ATRX chromatin remodeler)
- pbrm1 (polybromo 1)
- fat1b (FAT atypical cadherin 1b)
- bcl2b (BCL2 apoptosis regulator b)
- rictora (RPTOR independent companion of MTOR, complex 2 a)
- mthfr (methylenetetrahydrofolate reductase (NAD(P)H))
- max (myc associated factor X)
- eef2a.1 (eukaryotic translation elongation factor 2a, tandem duplicate 1)
- foxa1 (forkhead box A1)
- krt15 (keratin 15)
- csf1ra (colony stimulating factor 1 receptor, a)
- itgb1b (integrin subunit beta 1b)
- axin2 (axin 2 (conductin, axil))
- skp2 (S-phase kinase-associated protein 2, E3 ubiquitin protein ligase)

Disease: small cell carcinoma
A carcinoma that is an undifferentiated neoplasm composed of primitive-appearing cells.
Identifier: DOID:0050685
Synonyms: oat cell carcinoma; oat cell carcinomas; SCCL; SCLC; SCLC1; small cell carcinomas
Parent terms: is a carcinoma
Child terms with annotated genes: lung small cell carcinoma (63); esophagus small cell carcinoma (8)
